Compounds and their targets, Probes & Drugs
Organism: Homo sapiens

PD082843: KCNH2 (biochemical pActivity 5.28); HDAC1 (biochemical pActivity 7.11)
PD082722: KCNH2 (biochemical pActivity 5.28); INSR (cellular pActivity 6.55); ALK (cellular pActivity 7.97)
Branaplam: KCNH2 (biochemical pActivity 5.2; cellular pActivity 5.2); SMN1 (modulator; cellular pActivity 7.7)
(R)-TTA-P2: KCNH2 (biochemical pActivity 5.3)
Dazucorilant: KCNH2 (biochemical pActivity 5.3); NR3C1 (modulator, antagonist; biochemical pActivity 9.55; cellular pActivity 7.85)
PD085807: KCNH2 (biochemical pActivity 5.3); UTS2R (cellular pActivity 7.89)
PD190123: KCNH2 (biochemical pActivity 5.32)
PD084799: KCNH2 (biochemical pActivity 5.32; cellular pActivity 5.32); HDAC1 (biochemical pActivity 7.58; cellular pActivity 7.57)
PD084903: KCNH2 (biochemical pActivity 5.33); INSR (cellular pActivity 6.43); ALK (cellular pActivity 7.84)
PFI-8: KCNH2 (biochemical pActivity 5.33); MLLT3 (cellular pActivity 5.53); YEATS4 (biochemical pActivity 7.28; cellular pActivity 6.77)
INCB-9471: KCNH2 (biochemical pActivity 5.35); CCR5 (antagonist; biochemical pActivity 8.52; cellular pActivity 8.35; drug target)
PD235126: KCNH2 (biochemical pActivity 5.36); BTK (covalent; biochemical pActivity 8.99; cellular pActivity 8.83)
PD127957: KCNH2 (biochemical pActivity 5.36); DGAT1 (biochemical pActivity 7.75)
GDC-0623: KCNH2 (biochemical pActivity 5.36); MAP2K1 (inhibitor; biochemical pActivity 9.0)
MMV897700: KCNH2 (biochemical pActivity 5.37)
PD190126: KCNH2 (biochemical pActivity 5.37)
PD136793: KCNH2 (biochemical pActivity 5.37); EGFR (covalent; biochemical pActivity 5.2; cellular pActivity 6.0); IGF1R (biochemical pActivity 4.42)
CHEMBL1672352: KCNH2 (biochemical pActivity 5.38); BRS3 (biochemical pActivity 7.77; cellular pActivity 7.17)
CHEMBL570296: KCNH2 (biochemical pActivity 5.38); MCHR1 (cellular pActivity 8.14)
USP7-797: KCNH2 (biochemical pActivity 5.38); USP7 (biochemical pActivity 9.36; cellular pActivity 7.6)
PD191516: KCNH2 (biochemical pActivity 5.4)
OAT-177: KCNH2 (biochemical pActivity 5.4); CHIT1 (cellular pActivity 6.63); CHIA (inhibitor; biochemical pActivity 7.85; cellular pActivity 7.85)
PD241726: KCNH2 (biochemical pActivity 5.41); SLC6A4 (biochemical pActivity 8.4); HTR2A (biochemical pActivity 6.14)
AM-8722: KCNH2 (biochemical pActivity 5.42)
PD084028: KCNH2 (biochemical pActivity 5.42); CCR5 (cellular pActivity 9.22)
CHEMBL570274: KCNH2 (biochemical pActivity 5.43); HTR2C (cellular pActivity 7.33); HTR2A (cellular pActivity 7.39)
PD138385: KCNH2 (biochemical pActivity 5.44); CTSC (covalent; biochemical pActivity 7.4; cellular pActivity 7.5)
PD082560: KCNH2 (biochemical pActivity 5.44); HSP90AB1 (biochemical pActivity 8.4)
PD190124: KCNH2 (biochemical pActivity 5.46)
PD082129: KCNH2 (biochemical pActivity 5.46); CCR5 (cellular pActivity 9.15)
PD229685: KCNH2 (biochemical pActivity 5.46); GRM5 (biochemical pActivity 6.6; cellular pActivity 8.02)
Adriforant: KCNH2 (biochemical pActivity 5.46); HRH3 (antagonist; biochemical pActivity 6.73; cellular pActivity 6.73); HRH4 (antagonist; biochemical pActivity 8.31; cellular pActivity 8.1; drug target)
PD088959: KCNH2 (biochemical pActivity 5.46; cellular pActivity 5.46); HRH1 (biochemical pActivity 6.28); SSTR5 (cellular pActivity 6.51)
PD084666: KCNH2 (biochemical pActivity 5.47); ALK (cellular pActivity 7.94); INSR (cellular pActivity 6.33)
PD081853: KCNH2 (biochemical pActivity 5.47); CCR5 (cellular pActivity 9.4)
PD191996: KCNH2 (biochemical pActivity 5.47); GPR142 (cellular pActivity 7.46)
PD080734: KCNH2 (biochemical pActivity 5.47); HDAC1 (cellular pActivity 7.77)
PD083512: KCNH2 (biochemical pActivity 5.52); ALK (cellular pActivity 7.76); INSR (cellular pActivity 6.29)
DNL343: KCNH2 (biochemical pActivity 5.52); ATF4 (cellular pActivity 8.01)
PD081193: KCNH2 (biochemical pActivity 5.52); CCR5 (cellular pActivity 9.52)
